microRNA set: prepulse inhibition (GO:0060134)
Species: Mus musculus
Database: miEAA, GO Annotations indirect mature

microRNAs (88):
- mmu-let-7d-5p
- mmu-miR-1192
- mmu-miR-1195
- mmu-miR-124-3p
- mmu-miR-124-5p
- mmu-miR-125a-5p
- mmu-miR-125b-5p
- mmu-miR-126a-5p
- mmu-miR-129-5p
- mmu-miR-136-5p
- mmu-miR-144-3p
- mmu-miR-148a-3p
- mmu-miR-149-5p
- mmu-miR-152-3p
- mmu-miR-15a-5p
- mmu-miR-17-5p
- mmu-miR-181a-5p
- mmu-miR-186-5p
- mmu-miR-18a-5p
- mmu-miR-195a-5p
- mmu-miR-19a-3p
- mmu-miR-19b-3p
- mmu-miR-204-5p
- mmu-miR-205-5p
- mmu-miR-20a-5p
- mmu-miR-211-5p
- mmu-miR-214-3p
- mmu-miR-216a-5p
- mmu-miR-217-5p
- mmu-miR-21a-5p
- mmu-miR-223-3p
- mmu-miR-23a-5p
- mmu-miR-24-3p
- mmu-miR-26a-5p
- mmu-miR-26b-5p
- mmu-miR-297a-5p
- mmu-miR-297b-5p
- mmu-miR-297c-5p
- mmu-miR-298-5p
- mmu-miR-29a-3p
- mmu-miR-29b-3p
- mmu-miR-29c-3p
- mmu-miR-301a-3p
- mmu-miR-301b-3p
- mmu-miR-3089-5p
- mmu-miR-3108-5p
- mmu-miR-324-3p
- mmu-miR-328-3p
- mmu-miR-335-3p
- mmu-miR-339-5p
- mmu-miR-343
- mmu-miR-344d-3p
- mmu-miR-344e-3p
- mmu-miR-3473a
- mmu-miR-3473c
- mmu-miR-34b-5p
- mmu-miR-351-5p
- mmu-miR-362-5p
- mmu-miR-365-3p
- mmu-miR-369-3p
- mmu-miR-374b-5p
- mmu-miR-377-3p
- mmu-miR-3970
- mmu-miR-410-3p
- mmu-miR-451a
- mmu-miR-466f-3p
- mmu-miR-466f-5p
- mmu-miR-466h-5p
- mmu-miR-466j
- mmu-miR-466m-5p
- mmu-miR-466q
- mmu-miR-467f
- mmu-miR-486a-5p
- mmu-miR-494-3p
- mmu-miR-495-3p
- mmu-miR-499-5p
- mmu-miR-541-5p
- mmu-miR-568
- mmu-miR-592-5p
- mmu-miR-669c-3p
- mmu-miR-669m-5p
- mmu-miR-669n
- mmu-miR-672-3p
- mmu-miR-687
- mmu-miR-696
- mmu-miR-758-3p
- mmu-miR-7b-5p
- mmu-miR-874-3p
